Phenotype: Cerebral venous sinus thrombosis
Species: Homo sapiens
Database: Human Phenotype Ontology gene annotations
Description: An intracranial thrombosis of the venous sinuses. These typically present with headache, seizures or venous stroke secondary to raised cerebral venous pressure. Cerebral venous sinus thromboses usually affect larger areas of brain parenchyma than those affected by cerebral vein thromboses.
Identifier: HP:0033724
Parent terms: is a Venous thrombosis; is a Abnormal cerebral venous sinus morphology

Genes with this phenotype in their diseases (1):
- CBS (cystathionine beta-synthase): Homocystinuria due to cystathionine beta-synthase deficiency (ORPHA:394, occasional)
